Organism: Homo sapiens
Source: Enrichr library PFOCR Pathways 2023
Set type: genes read from a pathway figure of a published paper
Resource: https://pfocr.wikipathways.org/

Genes (16):
TYK2 IRF9 IFNAR1 STAT2 STAT6 IL12RB2 IL2RB STAT4 IL12RB1 STAT1 STAT3 JAK1 JAK2 JAK3 IFNAR2 IL15RA

Gene set: PMC6178832 F2
Study: PMC6178832
